# GOBP_CHROMOSOME_MOVEMENT_TOWARDS_SPINDLE_POLE

Organism: Homo sapiens
Source: MSigDB 2026.2.Hs, GO biological process

chromosome movement towards spindle pole

Members (7):
CENPE, DLGAP5, FMN2, KATNB1, KIF18A, KIF18B, KPNB1

Exact source: GO:0051305
